# Mesoaxial polydactyly

Organism: Homo sapiens
Source: Human Phenotype Ontology gene annotations

The presence of a supernumerary finger or toe (not a thumb or hallux) involving the third or fourth metacarpal/tarsal with associated osseous syndactyly.

Genes with this phenotype in their diseases (12):
- KIAA0753 (KIAA0753): Orofaciodigital syndrome type 6 (ORPHA:2754, occasional)
- TOPORS (TOP1 binding arginine/serine rich protein, E3 ubiquitin ligase): Orofaciodigital syndrome type 6 (ORPHA:2754, occasional)
- OFD1 (OFD1 centriole and centriolar satellite protein): Orofaciodigital syndrome type 6 (ORPHA:2754, occasional)
- CPLANE1 (ciliogenesis and planar polarity effector complex subunit 1): Orofaciodigital syndrome type 6 (ORPHA:2754, occasional)
- FAM149B1 (family with sequence similarity 149 member B1): Orofaciodigital syndrome type 6 (ORPHA:2754, occasional)
- GLI3 (GLI family zinc finger 3): Pallister-Hall syndrome (ORPHA:672, frequent)
- TMEM216 (transmembrane protein 216): Orofaciodigital syndrome type 6 (ORPHA:2754, occasional)
- TMEM231 (transmembrane protein 231): Orofaciodigital syndrome type 6 (ORPHA:2754, occasional)
- LZTFL1 (leucine zipper transcription factor like 1): Bardet-Biedl syndrome 17 (OMIM:615994, 1/2)
- TCTN3 (tectonic family member 3): Orofaciodigital syndrome type 6 (ORPHA:2754, occasional)
- KIF7 (kinesin family member 7): Orofaciodigital syndrome type 6 (ORPHA:2754, occasional)
- PDE6D (phosphodiesterase 6D): Orofaciodigital syndrome type 6 (ORPHA:2754, occasional)

Further genes annotated to more specific terms (11):
- GJA5 (gap junction protein alpha 5)
- TFAP2B (transcription factor AP-2 beta)
- HOXD13 (homeobox D13)
- CHSY1 (chondroitin sulfate synthase 1)
- TWIST1 (twist family bHLH transcription factor 1)
- MKKS (MKKS centrosomal shuttling protein)
- RAB34 (RAB34, member RAS oncogene family)
- IFT27 (intraflagellar transport 27)
- FGFR2 (fibroblast growth factor receptor 2)
- GJA8 (gap junction protein alpha 8)
- MAP3K20 (mitogen-activated protein kinase kinase kinase 20)

Identifier: HP:0100260
Synonyms: Central polydactyly; Intercalary polydactyly
Parent terms: is a Polydactyly
Child terms with annotated genes: Mesoaxial hand polydactyly (13); Mesoaxial foot polydactyly (6)
